GO term: voltage-gated potassium channel activity involved in SA node cell action potential repolarization
Species: Rattus norvegicus
Database: Gene Ontology annotations
Description: Enables the transmembrane transfer of a potassium ion by a voltage-gated channel through the plasma membrane of an SA node cell contributing to the repolarization phase of an action potential. A voltage-gated channel is a channel whose open state is dependent on the voltage across the membrane in which it is embedded.
Identifier: GO:0086090
Synonyms: voltage-gated potassium channel activity involved in SAN cell action potential; voltage-gated potassium channel activity involved in sinoatrial node cell action potential
Parent terms: is a voltage-gated potassium channel activity involved in cardiac muscle cell action potential repolarization
Aspect: molecular function
Evidence codes: ISO sequence orthology

Genes annotated directly (1):
- Kcna5 (potassium voltage-gated channel subfamily A member 5): enables, ISO
